increased mitochondrial fission
Mus musculus, Mouse Genome Informatics, Mammalian Phenotype annotations of single-gene genotypes

increase in the expansion rate of the cellular organelles responsible for energy production by division

Identifier: MP:0006038
Synonyms: increased mitochondrial proliferation
Parent terms: is a abnormal mitochondrial fission

Genes whose perturbation gives this phenotype (5):
- Adck2 (aarF domain containing kinase 2): Adck2<tm1(KOMP)Vlcg>/Adck2<+> PMID:31480808
- Gt(ROSA)26Sor (gene trap ROSA 26, Philippe Soriano): Gt(ROSA)26Sor<tm37(H1/tetO-RNAi:Tafazzin)Arte>/Gt(ROSA)26Sor<+> PMID:21068380
- Lbr (lamin B receptor): Lbr<ic>/Lbr<ic> PMID:830768
- mt-Nd6 (NADH dehydrogenase 6, mitochondrial): mt-Nd6<m3Dwa> PMID:23129651
- Vcp (valosin containing protein): Vcp<tm1Itl>/Vcp<tm1Itl> PMID:23029473
